# Dystrophic fingernails

Organism: Homo sapiens
Source: DisGeNET, all sources
Class: Finding

Score 0.1 to 0.3 (27):
KIF1A BRAF RUNX2 COL7A1 ERCC2 ERCC3 GJA1 GJB2 GTF2E2 KRAS KRT14 MAP2K1 MAP2K2 NECTIN1 SCN9A STAT3 RNF113A TP63 GJB6 ZBTB20 MBTPS2 RETREG1 WNK1 WNT10A KRT74
MPLKIP GTF2H5

UMLS: C3551426
